Term: small intestine
Species: Sus scrofa
Database: TISSUES (Jensen lab), knowledge channel; confidence from 1 to 5
Description: The part of the intestine that lies between the stomach and colon, consists of duodenum, jejunum, and ileum, secretes digestive enzymes, and is the chief site of the absorption of digested nutrients. The proximal portion of the intestine.
Identifier: BTO:0000651
Parent terms: part of intestine
Child terms with annotated genes: duodenum (4); ileum (1); jejunum (2)
Aspect: BrendaTissueOBO

Genes annotated directly: confidence 4, UniProtKB-RC (98):
- RPL10 (ribosomal protein L10)
- GAPDH (glyceraldehyde-3-phosphate dehydrogenase)
- PPP1R1B (protein phosphatase 1 regulatory inhibitor subunit 1B)
- PIGR (polymeric immunoglobulin receptor)
- TFF3 (trefoil factor 3)
- RPLP0 (ribosomal protein lateral stalk subunit P0)
- RPL29 (ribosomal protein L29)
- DDOST (dolichyl-diphosphooligosaccharide--protein glycosyltransferase non-catalytic subunit)
- CYP3A22 (cytochrome P450 family 3 subfamily A member 22)
- PSMB8 (proteasome 20S subunit beta 8)
- RPL15 (ribosomal protein L15)
- CYP2C293 (cytochrome P450 family 2 subfamily C member 293)
- CAPN1 (calpain 1)
- RPLP2 (ribosomal protein lateral stalk subunit P2)
- RPL4 (ribosomal protein L4)
- APP (amyloid beta precursor protein)
- RPS16 (ribosomal protein S16)
- B3GNT5 (UDP-GlcNAc:betaGal beta-1,3-N-acetylglucosaminyltransferase 5)
- LEAP2 (liver enriched antimicrobial peptide 2)
- ANPEP (alanyl aminopeptidase, membrane)
- B3GALNT1 (beta-1,3-N-acetylgalactosaminyltransferase 1)
- CAPZA2 (capping actin protein of muscle Z-line subunit alpha 2)
- MDH2 (malate dehydrogenase 2)
- TSPAN31 (tetraspanin 31)
- RPL3 (ribosomal protein L3)
- SUCLG2 (succinate-CoA ligase GDP-forming subunit beta)
- CSNK1A1 (casein kinase 1 alpha 1)
- RPL32 (ribosomal protein L32)
- ATP5MF (ATP synthase membrane subunit f)
- CCT6A (chaperonin containing TCP1 subunit 6A)
- GOT2 (glutamic-oxaloacetic transaminase 2)
- PAQR7 (progestin and adipoQ receptor family member 7)
- RPL31 (ribosomal protein L31)
- SNRPD2 (small nuclear ribonucleoprotein D2 polypeptide)
- TMSB4X (thymosin beta 4 X-linked)
- RPL34 (ribosomal protein L34)
- APOC3 (apolipoprotein C3)
- CSTB (cystatin B)
- TPI1 (triosephosphate isomerase 1)
- ATP5IF1 (ATP synthase inhibitory factor subunit 1)
- LGALS2 (galectin 2)
- GNLY (granulysin)
- RPL11 (ribosomal protein L11)
- PRDX2 (peroxiredoxin 2)
- RPL23 (ribosomal protein L23)
- PSMB4 (proteasome 20S subunit beta 4)
- RPL13A (ribosomal protein L13a)
- REG3G (regenerating islet-derived 3 gamma)
- RPL18 (ribosomal protein L18)
- ATP5F1A (ATP synthase F1 subunit alpha)
- AOC1 (amine oxidase copper containing 1)
- RPL5 (ribosomal protein L5)
- FUT1 (fucosyltransferase 1 (H blood group))
- CKMT1A (creatine kinase, mitochondrial 1A)
- FUT2 (fucosyltransferase 2)
- RPS19 (ribosomal protein S19)
- PAQR8 (progestin and adipoQ receptor family member 8)
- DAG1 (dystroglycan 1)
- CFL1 (cofilin 1)
- RPL10A (ribosomal protein L10a)
- U2AF1 (U2 small nuclear RNA auxiliary factor 1)
- SLC39A7 (solute carrier family 39 member 7)
- ANXA4 (annexin A4)
- CALR (calreticulin)
- AURKB (aurora kinase B)
- CKB (creatine kinase B)
- RPL21 (ribosomal protein L21)
- MEA1 (male-enhanced antigen 1)
- SLC39A13 (solute carrier family 39 member 13)
- CCL5 (C-C motif chemokine ligand 5)
- RPS15 (ribosomal protein S15)
- SCIN (scinderin)
- FABP1 (fatty acid binding protein 1)
- RPL35 (ribosomal protein L35)
- RPS13 (ribosomal protein S13)
- STXBP2 (syntaxin binding protein 2)
- SLC5A4 (solute carrier family 5 member 4)
- CFTR (CF transmembrane conductance regulator)
- ALDH9A1 (aldehyde dehydrogenase 9 family member A1)
- MTTP (microsomal triglyceride transfer protein)
- TFRC (transferrin receptor)
- RPL27A (ribosomal protein L27a)
- LGALS4 (galectin 4)
- B2M (beta-2-microglobulin)
- RPS21 (ribosomal protein S21)
- VIL1 (villin 1)
- EEF1G (eukaryotic translation elongation factor 1 gamma)
- NUDT2 (nudix hydrolase 2)
- VDAC3 (voltage dependent anion channel 3)
- GCG (glucagon)
- NDUFB6 (NADH:ubiquinone oxidoreductase subunit B6)
- PPIA (peptidylprolyl isomerase A)
- CLIC1 (chloride intracellular channel 1)
- PLBD1 (phospholipase B domain containing 1)
- RPL7A (ribosomal protein L7a)
- COX17 (cytochrome c oxidase copper chaperone COX17)
- ATP5F1D (ATP synthase F1 subunit delta)
- RPS9 (ribosomal protein S9)

Further genes annotated to more specific terms (6):
CLCA1, GUCA2B, SORBS2, SPAI-2, TMPRSS15, VIP
